cellular bud
Saccharomyces cerevisiae, YeastEnrichr library Cellular Component AutoRIF

Set type: genes linked to the term through PubMed papers that mention both

Genes (108):
- ABP1 (Abp1p)
- ACT1 (actin)
- ARF1 (Arf family GTPase ARF1)
- ASH1 (DNA-binding transcription repressor ASH1)
- AXL1 (Axl1p)
- AXL2 (Axl2p)
- BCK1 (mitogen-activated protein kinase kinase kinase BCK1)
- BEM1 (phosphatidylinositol-3-phosphate-binding protein BEM1)
- BEM2 (GTPase-activating protein BEM2)
- BEM3 (GTPase-activating protein BEM3)
- BFA1 (Bfa1p)
- BIM1 (microtubule-binding protein BIM1)
- BNI1 (formin BNI1)
- BNI4 (Bni4p)
- BNI5 (Bni5p)
- BNR1 (formin BNR1)
- BUB2 (Bub2p)
- BUD2 (GTPase-activating protein BUD2)
- BUD3 (Bud3p)
- BUD4 (Bud4p)
- BUD5 (Ras family guanine nucleotide exchange factor BUD5)
- BUD6 (formin-mediated actin nucleation enhancer)
- BUD8 (Bud8p)
- BUD9 (Bud9p)
- CDC10 (septin CDC10)
- CDC11 (septin CDC11)
- CDC12 (septin CDC12)
- CDC14 (phosphoprotein phosphatase CDC14)
- CDC15 (serine/threonine protein kinase CDC15)
- CDC24 (Rho family guanine nucleotide exchange factor CDC24)
- CDC28 (cyclin-dependent serine/threonine-protein kinase CDC28)
- CDC3 (septin CDC3)
- CDC34 (SCF E2 ubiquitin-protein ligase catalytic subunit CDC34)
- CDC4 (SCF ubiquitin ligase complex subunit CDC4)
- CDC42 (Rho family GTPase CDC42)
- CDC5 (polo kinase CDC5)
- CHS1 (chitin synthase CHS1)
- CHS2 (chitin synthase CHS2)
- CHS3 (chitin synthase CHS3)
- CHS5 (Chs5p)
- CLA4 (serine/threonine protein kinase CLA4)
- CLB1 (B-type cyclin CLB1)
- CLB2 (B-type cyclin CLB2)
- CLB4 (B-type cyclin CLB4)
- CLB5 (B-type cyclin CLB5)
- CLN2 (cyclin CLN2)
- CLN3 (cyclin CLN3)
- CMD1 (calmodulin)
- DYN1 (dynein heavy chain)
- ELM1 (serine/threonine protein kinase ELM1)
- GAL1 (galactokinase)
- GIC1 (Gic1p)
- GIC2 (Gic2p)
- GLC7 (type 1 serine/threonine-protein phosphatase catalytic subunit GLC7)
- HOF1 (formin-binding protein HOF1)
- HSL1 (protein kinase HSL1)
- HSL7 (protein arginine N-methyltransferase)
- IQG1 (Iqg1p)
- KAR9 (Kar9p)
- KEX2 (kexin KEX2)
- KIN4 (putative serine/threonine protein kinase KIN4)
- KIP3 (tubulin-dependent ATPase KIP3)
- LTE1 (mitotic regulator LTE1)
- MF(ALPHA)1 (Mf(Alpha)1p)
- MMR1 (Mmr1p)
- MYO1 (myosin 1)
- MYO2 (myosin 2)
- MYO4 (myosin 4)
- NUM1 (Num1p)
- PEA2 (Pea2p)
- PFY1 (profilin)
- PHO85 (cyclin-dependent serine/threonine-protein kinase PHO85)
- PKC1 (protein kinase C)
- PRC1 (carboxypeptidase C PRC1)
- RAD9 (chromatin-binding protein RAD9)
- RAS2 (Ras family GTPase RAS2)
- RGA1 (GTPase-activating protein RGA1)
- RGA2 (GTPase-activating protein RGA2)
- RHO1 (Rho family GTPase RHO1)
- RHO3 (Rho family GTPase RHO3)
- RHO4 (Rho family GTPase RHO4)
- ROM2 (Rho family guanine nucleotide exchange factor ROM2)
- RSR1 (Ras family GTPase RSR1)
- RVS167 (amphiphysin)
- SEC1 (Sec1p)
- SEC18 (AAA family ATPase SEC18)
- SEC3 (GTP-Rho binding exocyst subunit SEC3)
- SEC4 (Rab family GTPase SEC4)
- SEC6 (SNARE-binding exocyst subunit SEC6)
- SEC9 (Sec9p)
- SHE2 (She2p)
- SHE3 (She3p)
- SHS1 (septin SHS1)
- SKT5 (Skt5p)
- SLA1 (cytoskeletal protein-binding protein SLA1)
- SLA2 (Sla2p)
- SLT2 (mitogen-activated serine/threonine-protein kinase SLT2)
- SPA2 (Spa2p)
- SSO1 (syntaxin)
- STE20 (mitogen-activated protein kinase kinase kinase kinase STE20)
- SWE1 (tyrosine protein kinase SWE1)
- TEM1 (Ras family GTPase TEM1)
- TPM1 (tropomyosin TPM1)
- TUB2 (beta-tubulin)
- UBI4 (ubiquitin)
- YPT1 (Rab family GTPase YPT1)
- YPT11 (Rab family GTPase YPT11)
- YPT32 (Rab family GTPase YPT32)
